GO term: molybdopterin cofactor metabolic process
Species: Drosophila melanogaster
Database: Gene Ontology annotations
Description: The chemical reactions and pathways involving the molybdopterin cofactor (Moco), essential for the catalytic activity of some enzymes, e.g. sulfite oxidase, xanthine dehydrogenase, and aldehyde oxidase. The cofactor consists of a mononuclear molybdenum (Mo-molybdopterin) or tungsten ion (W-molybdopterin) coordinated by one or two molybdopterin ligands.
Identifier: GO:0043545
Synonyms: Moco metabolic process; Moco metabolism; molybdopterin cofactor metabolism
Parent terms: is a organophosphate metabolic process; is a prosthetic group metabolic process
Child terms with annotated genes: Mo-molybdopterin cofactor metabolic process (7); molybdopterin cofactor biosynthetic process (7)
Aspect: biological process
Evidence codes: IBA biological aspect of ancestor; IMP mutant phenotype

Genes annotated directly (1):
- mal (maroon-like): involved in, IMP PMID:11029694; IBA

Further genes annotated to more specific terms (6):
- cin (cinnamon)
- Uba4 (Ubiquitin-like activating enzyme 4)
- Mocs2A (Molybdenum cofactor synthesis 2A)
- Nfs1 (Nfs1 cysteine desulfurase)
- Mocs1 (Molybdenum cofactor synthesis 1)
- Mocs2B (Molybdenum cofactor synthesis 2B)
